# pyk2

Organism: Homo sapiens
Source: Harmonizome dataset GeneRIF Biological Term Annotations
Set type: biological term
Association: gene-biological term associations from literature-supported statements describing functions of genes
Measurement: association by literature curation

Genes (71):
- EDN1 (endothelin 1)
- IGF1 (insulin like growth factor 1)
- MIR23B (microRNA 23b)
- PTK2B (protein tyrosine kinase 2 beta)
- IVL (involucrin)
- FLT3 (fms related receptor tyrosine kinase 3)
- MAPK3 (mitogen-activated protein kinase 3)
- ADCYAP1 (adenylate cyclase activating polypeptide 1)
- PTPN12 (protein tyrosine phosphatase non-receptor type 12)
- GRM1 (glutamate metabotropic receptor 1)
- LPXN (leupaxin)
- LRP1 (LDL receptor related protein 1)
- MIR517C (microRNA 517c)
- ITGB1 (integrin subunit beta 1)
- MAPK8 (mitogen-activated protein kinase 8)
- P2RY2 (purinergic receptor P2Y2)
- F2 (coagulation factor II, thrombin)
- STAT3 (signal transducer and activator of transcription 3)
- CSK (C-terminal Src kinase)
- MIR517A (microRNA 517a)
- F3 (coagulation factor III, tissue factor)
- SNAI1 (snail family transcriptional repressor 1)
- MAPK1 (mitogen-activated protein kinase 1)
- RB1CC1 (RB1 inducible coiled-coil 1)
- TP53 (tumor protein p53)
- JUND (JunD proto-oncogene, AP-1 transcription factor subunit)
- SRC (SRC proto-oncogene, non-receptor tyrosine kinase)
- ITGA2B (integrin subunit alpha 2b)
- MET (MET proto-oncogene, receptor tyrosine kinase)
- RELA (RELA proto-oncogene, NF-kB subunit)
- F7 (coagulation factor VII)
- PXN (paxillin)
- ARHGEF11 (Rho guanine nucleotide exchange factor 11)
- PITPNM3 (PITPNM family member 3)
- ITGB3 (integrin subunit beta 3)
- EGFR (epidermal growth factor receptor)
- PLXNB1 (plexin B1)
- SEMA4D (semaphorin 4D)
- PECAM1 (platelet and endothelial cell adhesion molecule 1)
- PTK2 (protein tyrosine kinase 2)
- ERBB2 (erb-b2 receptor tyrosine kinase 2)
- CCR7 (C-C motif chemokine receptor 7)
- RABEP2 (rabaptin, RAB GTPase binding effector protein 2)
- PIK3R1 (phosphoinositide-3-kinase regulatory subunit 1)
- ITGAV (integrin subunit alpha V)
- SOCS3 (suppressor of cytokine signaling 3)
- HTATIP2 (HIV-1 Tat interactive protein 2)
- VAV1 (vav guanine nucleotide exchange factor 1)
- FGFR3 (fibroblast growth factor receptor 3)
- AKT1 (AKT serine/threonine kinase 1)
- CCL18 (C-C motif chemokine ligand 18)
- ROCK1 (Rho associated coiled-coil containing protein kinase 1)
- BCAR1 (BCAR1 scaffold protein, Cas family member)
- CEBPB (CCAAT enhancer binding protein beta)
- CCL2 (C-C motif chemokine ligand 2)
- NOS3 (nitric oxide synthase 3)
- PIK3CA (phosphatidylinositol-4,5-bisphosphate 3-kinase catalytic subunit alpha)
- PRKCD (protein kinase C delta)
- ITGB2 (integrin subunit beta 2)
- ITGA4 (integrin subunit alpha 4)
- CTSB (cathepsin B)
- FYN (FYN proto-oncogene, Src family tyrosine kinase)
- RHOC (ras homolog family member C)
- TGFB1I1 (transforming growth factor beta 1 induced transcript 1)
- MMP9 (matrix metallopeptidase 9)
- ITGAL (integrin subunit alpha L)
- ADCYAP1R1 (ADCYAP receptor type I)
- BCL2L1 (BCL2 like 1)
- STAT5B (signal transducer and activator of transcription 5B)
- MAPK14 (mitogen-activated protein kinase 14)
- GSK3B (glycogen synthase kinase 3 beta)
